Organism: Arabidopsis thaliana
Source: AGRIS AtRegNet (part 5 of 6)

DAP-seq targets, PMID 27203113, continued:
AT5G35995, AT5G36002, AT5G36010, AT5G36015, AT5G36090, AT5G36130, AT5G36160, AT5G36200, AT5G36210, AT5G36223, AT5G36226, AT5G36240, AT5G36270, AT5G36297, AT5G36300, AT5G36900, AT5G36937, AT5G36980, AT5G36990, AT5G37010, AT5G37017, AT5G37040, AT5G37080, AT5G37130, AT5G37140,
AT5G37145, AT5G37170, AT5G37175, AT5G37200, AT5G37310, AT5G37330, AT5G37351, AT5G37360, AT5G37430, AT5G37440, AT5G37442, AT5G37470, AT5G37473, AT5G37474, AT5G37475, AT5G37476, AT5G37478, AT5G37520, AT5G37540, AT5G37550, AT5G37560, AT5G37610, AT5G37620, AT5G37650, AT5G37710,
AT5G37732, AT5G37740, AT5G37790, AT5G37860, AT5G37870, AT5G37880, AT5G37910, AT5G37930, AT5G37940, AT5G37950, AT5G37960, AT5G37970, AT5G37980, AT5G37990, AT5G38000, AT5G38005, AT5G38010, AT5G38020, AT5G38030, AT5G38080, AT5G38090, AT5G38100, AT5G38130, AT5G38160, AT5G38170,
AT5G38192, AT5G38195, AT5G38197, AT5G38200, AT5G38210, AT5G38212, AT5G38220, AT5G38240, AT5G38270, AT5G38275, AT5G38285, AT5G38300, AT5G38310, AT5G38314, AT5G38340, AT5G38378, AT5G38383, AT5G38440, AT5G38500, AT5G38540, AT5G38600, AT5G38610, AT5G38680, AT5G38690, AT5G38700,
AT5G38710, AT5G38720, AT5G38760, AT5G38790, AT5G38810, AT5G38830, AT5G38895, AT5G38900, AT5G38920, AT5G38940, AT5G38950, AT5G38960, AT5G38975, AT5G38980, AT5G38990, AT5G39000, AT5G39010, AT5G39024, AT5G39090, AT5G39110, AT5G39120, AT5G39205, AT5G39220, AT5G39230, AT5G39240,
AT5G39245, AT5G39330, AT5G39365, AT5G39390, AT5G39470, AT5G39471, AT5G39473, AT5G39480, AT5G39490, AT5G39493, AT5G39520, AT5G39570, AT5G39600, AT5G39630, AT5G39640, AT5G39670, AT5G39730, AT5G39850, AT5G39865, AT5G39880, AT5G39910, AT5G39970, AT5G39995, AT5G40000, AT5G40040,
AT5G40080, AT5G40140, AT5G40150, AT5G40250, AT5G40270, AT5G40310, AT5G40316, AT5G40320, AT5G40348, AT5G40382, AT5G40450, AT5G40460, AT5G40470, AT5G40570, AT5G40590, AT5G40595, AT5G40600, AT5G40605, AT5G40620, AT5G40630, AT5G40640, AT5G40690, AT5G40710, AT5G40720, AT5G40790,
AT5G40800, AT5G40810, AT5G40830, AT5G40860, AT5G40900, AT5G40945, AT5G40960, AT5G40981, AT5G41020, AT5G41050, AT5G41071, AT5G41100, AT5G41109, AT5G41120, AT5G41130, AT5G41140, AT5G41180, AT5G41190, AT5G41265, AT5G41280, AT5G41290, AT5G41310, AT5G41350, AT5G41380, AT5G41390,
AT5G41401, AT5G41420, AT5G41440, AT5G41470, AT5G41580, AT5G41605, AT5G41614, AT5G41630, AT5G41660, AT5G41670, AT5G41720, AT5G41750, AT5G41761, AT5G41810, AT5G41870, AT5G42000, AT5G42010, AT5G42140, AT5G42146, AT5G42150, AT5G42170, AT5G42200, AT5G42203, AT5G42210, AT5G42220,
AT5G42223, AT5G42232, AT5G42265, AT5G42280, AT5G42290, AT5G42320, AT5G42325, AT5G42350, AT5G42360, AT5G42370, AT5G42405, AT5G42410, AT5G42420, AT5G42430, AT5G42440, AT5G42500, AT5G42504, AT5G42510, AT5G42530, AT5G42560, AT5G42591, AT5G42610, AT5G42620, AT5G42635, AT5G42645,
AT5G42660, AT5G42680, AT5G42690, AT5G42720, AT5G42740, AT5G42825, AT5G42840, AT5G42860, AT5G42910, AT5G42930, AT5G42950, AT5G43000, AT5G43040, AT5G43065, AT5G43066, AT5G43120, AT5G43150, AT5G43180, AT5G43196, AT5G43403, AT5G43405, AT5G43410, AT5G43415, AT5G43420, AT5G43455,
AT5G43535, AT5G43540, AT5G43570, AT5G43640, AT5G43670, AT5G43680, AT5G43695, AT5G43710, AT5G43740, AT5G43745, AT5G43790, AT5G43800, AT5G43830, AT5G43870, AT5G43920, AT5G43930, AT5G44010, AT5G44020, AT5G44050, AT5G44060, AT5G44065, AT5G44080, AT5G44090, AT5G44150, AT5G44170,
AT5G44230, AT5G44250, AT5G44255, AT5G44260, AT5G44290, AT5G44300, AT5G44345, AT5G44350, AT5G44360, AT5G44390, AT5G44400, AT5G44417, AT5G44418, AT5G44440, AT5G44470, AT5G44550, AT5G44562, AT5G44565, AT5G44568, AT5G44572, AT5G44574, AT5G44578, AT5G44580, AT5G44585, AT5G44630,
AT5G44660, AT5G44680, AT5G44705, AT5G44770, AT5G44820, AT5G44830, AT5G44840, AT5G44850, AT5G44860, AT5G44894, AT5G44900, AT5G44910, AT5G44973, AT5G44980, AT5G45030, AT5G45085, AT5G45095, AT5G45120, AT5G45170, AT5G45200, AT5G45210, AT5G45230, AT5G45240, AT5G45275, AT5G45276,
AT5G45280, AT5G45290, AT5G45320, AT5G45350, AT5G45460, AT5G45475, AT5G45500, AT5G45510, AT5G45560, AT5G45580, AT5G45595, AT5G45630, AT5G45640, AT5G45650, AT5G45690, AT5G45720, AT5G45780, AT5G45790, AT5G45840, AT5G45850, AT5G45880, AT5G45905, AT5G45910, AT5G45950, AT5G45960,
AT5G45973, AT5G46010, AT5G46013, AT5G46025, AT5G46030, AT5G46060, AT5G46070, AT5G46080, AT5G46090, AT5G46115, AT5G46120, AT5G46140, AT5G46150, AT5G46160, AT5G46170, AT5G46190, AT5G46195, AT5G46220, AT5G46230, AT5G46295, AT5G46300, AT5G46320, AT5G46325, AT5G46430, AT5G46450,
AT5G46490, AT5G46530, AT5G46580, AT5G46600, AT5G46610, AT5G46645, AT5G46710, AT5G46720, AT5G46730, AT5G46770, AT5G46780, AT5G46820, AT5G46840, AT5G46871, AT5G46873, AT5G46874, AT5G46875, AT5G46890, AT5G46900, AT5G46910, AT5G46950, AT5G46960, AT5G46980, AT5G47000, AT5G47020,
AT5G47030, AT5G47050, AT5G47060, AT5G47070, AT5G47090, AT5G47150, AT5G47160, AT5G47180, AT5G47225, AT5G47229, AT5G47250, AT5G47290, AT5G47310, AT5G47330, AT5G47360, AT5G47390, AT5G47420, AT5G47480, AT5G47490, AT5G47510, AT5G47530, AT5G47540, AT5G47550, AT5G47590, AT5G47620,
AT5G47900, AT5G47920, AT5G47940, AT5G47950, AT5G47970, AT5G47980, AT5G48020, AT5G48060, AT5G48110, AT5G48140, AT5G48175, AT5G48210, AT5G48220, AT5G48310, AT5G48360, AT5G48412, AT5G48420, AT5G48460, AT5G48465, AT5G48490, AT5G48500, AT5G48510, AT5G48540, AT5G48550, AT5G48560,
AT5G48570, AT5G48595, AT5G48605, AT5G48650, AT5G48657, AT5G48675, AT5G48700, AT5G48710, AT5G48730, AT5G48790, AT5G48800, AT5G48830, AT5G48860, AT5G48900, AT5G49040, AT5G49090, AT5G49110, AT5G49120, AT5G49138, AT5G49140, AT5G49170, AT5G49200, AT5G49250, AT5G49260, AT5G49280,
AT5G49301, AT5G49320, AT5G49334, AT5G49370, AT5G49380, AT5G49390, AT5G49430, AT5G49435, AT5G49448, AT5G49465, AT5G49600, AT5G49610, AT5G49665, AT5G49680, AT5G49700, AT5G49760, AT5G49790, AT5G49800, AT5G49860, AT5G49870, AT5G49900, AT5G49950, AT5G49990, AT5G50000, AT5G50010,
AT5G50011, AT5G50012, AT5G50020, AT5G50040, AT5G50050, AT5G50090, AT5G50100, AT5G50115, AT5G50120, AT5G50130, AT5G50136, AT5G50150, AT5G50170, AT5G50175, AT5G50220, AT5G50290, AT5G50310, AT5G50315, AT5G50330, AT5G50335, AT5G50345, AT5G50350, AT5G50361, AT5G50410, AT5G50420,
AT5G50460, AT5G50760, AT5G50805, AT5G50830, AT5G50840, AT5G50860, AT5G50900, AT5G50910, AT5G50915, AT5G51055, AT5G51105, AT5G51130, AT5G51250, AT5G51260, AT5G51310, AT5G51340, AT5G51410, AT5G51500, AT5G51520, AT5G51560, AT5G51580, AT5G51590, AT5G51630, AT5G51670, AT5G51730,
AT5G51740, AT5G51770, AT5G51780, AT5G51790, AT5G51800, AT5G51812, AT5G51840, AT5G51845, AT5G51880, AT5G51900, AT5G51910, AT5G51950, AT5G52020, AT5G52030, AT5G52050, AT5G52055, AT5G52065, AT5G52070, AT5G52130, AT5G52140, AT5G52145, AT5G52150, AT5G52160, AT5G52220, AT5G52270,
AT5G52280, AT5G52390, AT5G52420, AT5G52430, AT5G52450, AT5G52480, AT5G52500, AT5G52530, AT5G52605, AT5G52610, AT5G52650, AT5G52670, AT5G52690, AT5G52710, AT5G52720, AT5G52740, AT5G52760, AT5G52790, AT5G52820, AT5G52840, AT5G52882, AT5G52890, AT5G52990, AT5G53010, AT5G53020,
AT5G53030, AT5G53048, AT5G53050, AT5G53100, AT5G53110, AT5G53140, AT5G53144, AT5G53220, AT5G53320, AT5G53380, AT5G53410, AT5G53420, AT5G53451, AT5G53480, AT5G53486, AT5G53487, AT5G53500, AT5G53570, AT5G53610, AT5G53650, AT5G53710, AT5G53720, AT5G53740, AT5G53742, AT5G53750,
AT5G53770, AT5G53775, AT5G53780, AT5G53800, AT5G53815, AT5G53820, AT5G53830, AT5G53900, AT5G53905, AT5G53920, AT5G53940, AT5G53960, AT5G54020, AT5G54050, AT5G54090, AT5G54130, AT5G54145, AT5G54148, AT5G54150, AT5G54165, AT5G54200, AT5G54215, AT5G54220, AT5G54240, AT5G54300,
AT5G54340, AT5G54360, AT5G54370, AT5G54400, AT5G54410, AT5G54480, AT5G54520, AT5G54530, AT5G54540, AT5G54560, AT5G54569, AT5G54585, AT5G54620, AT5G54630, AT5G54661, AT5G54760, AT5G54790, AT5G54830, AT5G54855, AT5G54865, AT5G55040, AT5G55050, AT5G55070, AT5G55110, AT5G55131,
AT5G55140, AT5G55180, AT5G55270, AT5G55340, AT5G55350, AT5G55410, AT5G55505, AT5G55530, AT5G55550, AT5G55560, AT5G55565, AT5G55580, AT5G55640, AT5G55650, AT5G55660, AT5G55720, AT5G55770, AT5G55780, AT5G55855, AT5G55856, AT5G55870, AT5G55893, AT5G55896, AT5G55960, AT5G55970,
AT5G56040, AT5G56050, AT5G56061, AT5G56075, AT5G56100, AT5G56240, AT5G56310, AT5G56325, AT5G56365, AT5G56368, AT5G56430, AT5G56460, AT5G56480, AT5G56520, AT5G56530, AT5G56560, AT5G56570, AT5G56610, AT5G56700, AT5G56840, AT5G56850, AT5G56865, AT5G56880, AT5G56890, AT5G56900,
AT5G56920, AT5G56960, AT5G56975, AT5G56980, AT5G56990, AT5G57000, AT5G57010, AT5G57035, AT5G57040, AT5G57060, AT5G57070, AT5G57080, AT5G57100, AT5G57120, AT5G57123, AT5G57126, AT5G57150, AT5G57181, AT5G57210, AT5G57230, AT5G57290, AT5G57330, AT5G57340, AT5G57391, AT5G57400,
AT5G57410, AT5G57460, AT5G57480, AT5G57500, AT5G57510, AT5G57570, AT5G57610, AT5G57625, AT5G57655, AT5G57670, AT5G57700, AT5G57710, AT5G57720, AT5G57750, AT5G57770, AT5G57785, AT5G57790, AT5G57830, AT5G57860, AT5G57950, AT5G57970, AT5G58020, AT5G58100, AT5G58150, AT5G58280,
AT5G58300, AT5G58370, AT5G58390, AT5G58400, AT5G58410, AT5G58412, AT5G58495, AT5G58510, AT5G58530, AT5G58595, AT5G58660, AT5G58680, AT5G58784, AT5G58820, AT5G58830, AT5G58900, AT5G58920, AT5G59020, AT5G59050, AT5G59080, AT5G59100, AT5G59110, AT5G59130, AT5G59350, AT5G59360,
AT5G59410, AT5G59450, AT5G59460, AT5G59480, AT5G59490, AT5G59530, AT5G59613, AT5G59630, AT5G59650, AT5G59660, AT5G59662, AT5G59680, AT5G59732, AT5G59760, AT5G59770, AT5G59790, AT5G59930, AT5G59960, AT5G59990, AT5G60000, AT5G60010, AT5G60022, AT5G60050, AT5G60090, AT5G60130,
AT5G60142, AT5G60160, AT5G60190, AT5G60310, AT5G60320, AT5G60370, AT5G60380, AT5G60390, AT5G60400, AT5G60430, AT5G60460, AT5G60470, AT5G60520, AT5G60553, AT5G60580, AT5G60615, AT5G60670, AT5G60680, AT5G60700, AT5G60710, AT5G60750, AT5G60760, AT5G60800, AT5G60805, AT5G60966,
AT5G60978, AT5G60980, AT5G61040, AT5G61100, AT5G61120, AT5G61140, AT5G61170, AT5G61190, AT5G61240, AT5G61280, AT5G61290, AT5G61340, AT5G61345, AT5G61412, AT5G61450, AT5G61490, AT5G61510, AT5G61530, AT5G61560, AT5G61570, AT5G61590, AT5G61660, AT5G61710, AT5G61720, AT5G61750,
AT5G61800, AT5G61865, AT5G61890, AT5G61970, AT5G61990, AT5G61997, AT5G62110, AT5G62130, AT5G62150, AT5G62280, AT5G62350, AT5G62360, AT5G62370, AT5G62400, AT5G62420, AT5G62440, AT5G62460, AT5G62570, AT5G62580, AT5G62610, AT5G62620, AT5G62623, AT5G62627, AT5G62660, AT5G62710,
AT5G62720, AT5G62730, AT5G62750, AT5G62760, AT5G62770, AT5G62780, AT5G62860, AT5G62890, AT5G62900, AT5G62950, AT5G62970, AT5G63065, AT5G63085, AT5G63087, AT5G63100, AT5G63130, AT5G63135, AT5G63145, AT5G63180, AT5G63190, AT5G63225, AT5G63250, AT5G63270, AT5G63280, AT5G63340,
AT5G63350, AT5G63370, AT5G63410, AT5G63520, AT5G63550, AT5G63740, AT5G63905, AT5G63940, AT5G63960, AT5G63990, AT5G64030, AT5G64100, AT5G64110, AT5G64120, AT5G64130, AT5G64190, AT5G64250, AT5G64270, AT5G64320, AT5G64380, AT5G64395, AT5G64420, AT5G64430, AT5G64450, AT5G64490,
AT5G64550, AT5G64552, AT5G64650, AT5G64690, AT5G64710, AT5G64735, AT5G64790, AT5G64816, AT5G64820, AT5G64980, AT5G65040, AT5G65100, AT5G65166, AT5G65170, AT5G65180, AT5G65207, AT5G65250, AT5G65260, AT5G65274, AT5G65300, AT5G65305, AT5G65320, AT5G65340, AT5G65360, AT5G65380,
AT5G65400, AT5G65440, AT5G65470, AT5G65480, AT5G65550, AT5G65590, AT5G65600, AT5G65615, AT5G65650, AT5G65660, AT5G65676, AT5G65687, AT5G65880, AT5G65900, AT5G65910, AT5G65925, AT5G66050, AT5G66060, AT5G66070, AT5G66240, AT5G66260, AT5G66310, AT5G66340, AT5G66430, AT5G66440,
AT5G66550, AT5G66567, AT5G66580, AT5G66590, AT5G66650, AT5G66660, AT5G66670, AT5G66710, AT5G66720, AT5G66770, AT5G66790, AT5G66800, AT5G66815, AT5G66816, AT5G66817, AT5G66820, AT5G66890, AT5G66910, AT5G66940, AT5G66950, AT5G66960, AT5G66985, AT5G67020, AT5G67050, AT5G67120,
AT5G67130, AT5G67170, AT5G67220, AT5G67350, AT5G67390, AT5G67411, AT5G67430, AT5G67455, AT5G67460, AT5G67490, AT5G67510, AT5G67540, AT5G67610, AT5G67620, AT5MAT, ATA1, ATA27, ATAF2, ATATH8, ATB BETA, ATB' ALPHA, ATBETAFRUCT4, ATBFRUCT1, ATCAD4, AtCDC48B,
ATCES1, ATCHR12, ATCHX1, ATCHX7, ATCOAE, ATCRT1, ATCS, ATCSA-1, ATCSLA09, ATCSLA15, ATCSLB05, ATCTH, ATDOF4.2, ATE1, ATE2F2, ATERDJ2A, ATERDJ3A, ATFP8, ATG12A, ATG18D, ATG18H, ATG2, ATG8B, ATG8C, ATG8E,
ATG8F, ATG8H, ATGA2OX1, ATGA2OX3, ATH1, ATH9, ATHB13, AtHB23, ATHB54, ATHM3, ATHXK4, ATI1, ATI2, AtIPCS1, AtIPCS2, ATJ6, ATK4, ATL15, ATL3, ATL4, ATL43, ATL4H, ATL5, ATL63, ATL8,
AtLEA4-1, ATM, ATM1, ATM2, ATMAP4K ALPHA1, ATMAP65-6, ATMDAR2, ATML1, ATMPK8, ATMS1, AtMYB103, ATN1, AtNug2, ATOBGM, ATOEP16-2, ATOZI1, ATP-PRT2, ATP5, ATPC1, ATPI4K ALPHA, ATPMEPCRB, ATPMEPCRC, ATPMEPCRD, ATPP2-B3, ATR2,
ATRER1A, ATRER1C1, ATS, ATS1, ATS3, AtS40-3, AtSec20, ATSIK, ATSK12, ATSPO11-1, ATSPS4F, ATTPPA, ATVPS33, ATX1, ATXR2, ATXR6, ATXRCC1, AUD1, AUF1, AUF2, AUG2, AUG4, AUL1, AUR2, AUX1,
AVA-P1, AVA-P2, AVA-P4, AVP1, AXR3, AXS1, AXS2, AZG1, AZG2, AZI1, B ALPHA, B160, B70, BAG1, BAG2, BAG3, BAG4, BAM1, BAM2, BAM4, BAP1, BAP2, BARS1, BAS1, BASL,
BASS2, BAT1, BBD1, BBX12, BBX14, BBX15, BBX18, BBX21, BBX27, BBX28, BBX29, BBX30, BBX31, BBX8, BCA3, BCA4, BCAT4, BCB, BCCP2, BDG1, BEE1, BEE2, BEE3, BEH3, BEH4,
BEL1, BEL10, BEN1, BES1, BETA-TIP, BETA-VPE, BFT, BG1, BG3, BG5, BGAL1, BGAL10, BGAL12, BGAL15, BGAL2, BGAL3, BGAL4, BGAL5, BGAL7, BGAL8, BGAL9, BGL2, BGLU1, BGLU11, BGLU16,
BGLU17, BGLU18, BGLU21, BGLU22, BGLU24, BGLU27, BGLU28, BGLU29, BGLU31, BGLU32, BGLU33, BGLU36, BGLU40, BGLU43, BGLU44, BGLU45, BGLU46, BGLU47, BGLU5, BGLU9, bHLH071, bHLH093, BHLH100, BHLH101, bHLH115,
BHLH32, bHLH34, BHLH92, BIL4, BIM1, BIM2, BIN2, BIO1, BIP1, BIP2, BIP3, BIR1, BIR6, BKI1, BLH1, BLH2, BLH3, BLH4, BLH5, BLH7, BLH8, BLI, BLOS2, BME3, BMY3,
BNQ2, BNQ3, BOB1, BON1, BON3, BOP1, BOP2, BOR1, BPA1, BPC1, BPC3, BPC6, BPEp, BPM6, BPS1, BR6OX1, BR6OX2, BRC1, BRCC36A, BRD4, BRG1, BRG2, BRG3, BRH1, BRI1,
BRIZ1, BRK1, BRL1, BRL2, BRL3, BRM, BRS1, BRU6, BRX, BRX-LIKE3, BRXL1, BRXL4, BS1, BSK1, BSK11, BSK2, BSK5, BSK6, BSL3, BSM, BSMT1, BST1, BSU1, BT1, BTF3,
BTI3, BTR1L, BTS, BUD2, BXL1, BXL2, bZIP, bZIP1, BZIP17, bZIP19, bZIP2, bZIP23, BZIP27, bZIP3, BZIP34, bZIP4, bZIP42, bZIP43, bZIP44, bZIP48, bZIP5, bZIP58, BZIP60, BZIP61, bZIP7,
bZIP75, BZIP9, BZO2H3, BZR1, C/VIF1, C/VIF2, C4H, CA2, CAB2, CAC2, CAD1, CAD5, CAD6, CAD9, CAF1, CAF1b, CAK4, CAL, CALS1, CAM1, CAM2, CAM3, CAM4, CAM5, CAM6,
CAM7, CAM8, CAMBP25, CAMS1, CAN, Cand1, Cand2, Cand3, Cand6, Cand7, Cand8, CARAB-AK-LYS, CARB, CAS1, CASP1, CASP3, CASP4, CAT1, CAT2, CAT3, CAX1, CAX2, CAX3, CAX5, CAX7,
CB5-A, CB5-D, CBF1, CBF2, CBL, CBL1, CBL2, CBL5, CBL8, CBL9, CBP20, CBP60G, CBSX5, CBSX6, CCB1, CCD7, CCD8, CcdA, CCH, CCL, CCP2, CCR1, CCR2, CCR3, CCT,
CDC2, CDC20.2, CDF1, CDF3, CDG1, CDKB1;2, CDKC;1, CDKD1;1, CDL1, CDPK1, CDPK19, CDPK2, CDPK9, CDS5, CEF, CEL3, CEP1, CEP2, CEP3, CER2, CER3, CER4, CES, CES101, CESA1,
CESA10, CESA2, CESA5, CESA6, CGA1, CH1, CHAL, CHIA, ChiC, CHLM, CHR18, CHR23, chr31, CHR34, CHR4, CHR40, CHR5, CHX11, CHX16, CHX17, CHX2, CHX21, CHX23, CHX25, CHX27,
CHX3, CHX9, CIA2, CIB1, CIB22, cICDH, CID12, CID13, CID3, CID6, CID9, CIL, CINV1, CINV2, CIP1, CIP111, CIP4.1, CIP7, CIPK1, CIPK12, CIPK16, CIPK17, CIPK19, CIPK2, CIPK21,
CIPK22, CIPK23, CIPK25, CIPK26, CIPK3, CIPK5, CIPK7, CIPK8, CIPK9, CJD1, CK1, CKA3, CKB4, CKI1, ckl10, ckl12, CKL13, CKL2, ckl4, ckl5, CKL6, CKX1, CKX2, CKX3, CKX5,
CKX7, CLC-A, CLC-B, CLC-C, CLE1, CLE10, CLE11, CLE12, CLE13, CLE14, CLE16, CLE17, CLE18, CLE19, CLE2, CLE21, CLE26, CLE27, CLE4, CLE41, CLE43, CLE44, CLE5, CLH1, CLL1,
CLL2, CLO4, CLPB4, CLPP4, CLPR4, CLT2, CLT3, CLV1, CLV3, CM1, CM3, CML11, CML23, CML37, CML41, CMPG2, CMT1, CMT2, CMT3, CNBT1, CNGC1, CNGC12, CNGC14, CNGC15, CNGC17,
CNGC18, CNGC3, CNGC4, CNGC7, CNX1, CNX7, COB, COBL6, COBL8, COI1, COL4, COL5, COL9, COP1, COPT2, COPT3, COPT5, COR27, COR413-PM2, COR47, CORI3, COV1, COX15, COX6B, CP1,
CP33, CPC, CPD, CPFTSY, CPISCA, CPK14, CPK15, CPK16, CPK21, CPK26, CPK27, CPK29, CPK33, CPK4, CPK6, CPK9, CPL3, CPN10, CPN20, CPR1, CPSF100, CPSF160, CPT, cPT4, cPT8,
CPZ, CRA1, CRC, CRCK2, CRCK3, CRD1, CRF1, CRF10, CRF11, CRF2, CRF3, CRF4, CRF6, CRF7, CRK, CRK1, CRK10, CRK20, CRK24, CRK25, CRK3, CRK34, CRK36, CRK37, CRK39,
CRK4, CRK40, CRK41, CRK5, CRK7, CRLK1, CRLK2, CRP4, CRR2, CRR7, CRTISO, CRU2, CRU3, CRY1, CSD1, CSD2, CSI1, CSK, CSLA02, CSLA03, CSLA10, CSLA11, CSLA14, CSLB01, CSLB02,
CSLB03, CSLB04, CSLB06, CSLC04, CSLC12, CSLC5, CSLC6, CSLD3, CSLD5, CSLG1, CSLG2, CSLG3, CSN5B, CSN6B, CST, CSTF77, CSY1, CSY5, CTC1, CTF2B, CUC1, CUC3, CUL2, CUL4, CVL1,
CVP2, CW14, CW7, CW9, CWINV2, cwINV4, cwINV6, CWLP, CXE16, CXE17, CXE18, CXE20, CXIP2, CYC3B, CYCA1;1, CYCA2;1, CYCA3;4, CYCB1;3, CYCB1;4, CYCB2;1, CYCB2;3, CYCB3;1, CYCD1;1, CYCD2;1, CYCD3;1,
CYCD3;3, CYCD4;1, CYCD4;2, CYCD5;1, CYCD6;1, CYCJ18, cycp3;1, CYCP3;2, CYCP4;1, CYCP4;2, CYCT1;1, CYCT1;3, CYN, CYP38, CYP5, CYP51G1, CYP702A3, CYP702A5, CYP702A6, CYP702A7P, CYP705A1, CYP705A12, CYP705A13, CYP705A17P, CYP705A21,
CYP705A24, CYP705A3, CYP705A30, CYP705A33, CYP705A4, CYP705A5, CYP705A8, CYP705A9, CYP706A1, CYP706A2, CYP706A4, CYP706A5, CYP706A7, CYP707A1, CYP707A2, CYP707A3, CYP708A2, CYP708A3, CYP709B1, CYP71, CYP710A1, CYP710A2, CYP710A3, CYP710A4, CYP711A1,
CYP714A1, CYP714A2, CYP715A1, CYP716A1, CYP716A2, CYP718, CYP71A12, CYP71A15, CYP71A16, CYP71A18, CYP71A19, CYP71A20, CYP71A21, CYP71A24, CYP71A25, CYP71A27, CYP71B11, CYP71B12, CYP71B13, CYP71B14, CYP71B16, CYP71B18, CYP71B19, CYP71B2, CYP71B20,
CYP71B21, CYP71B22, CYP71B25, CYP71B26, CYP71B27, CYP71B30P, CYP71B33, CYP71B35, CYP71B37, CYP71B38, CYP71B4, CYP71B5, CYP71B7, CYP724A1, CYP72A14, CYP72A9, CYP72C1, CYP735A1, CYP735A2, CYP76C4, CYP77B1, CYP78A10, CYP78A5, CYP78A6, CYP78A7,
CYP78A8, CYP78A9, CYP79A4P, CYP79B2, CYP79B3, CYP79C1, CYP79C2, CYP79F1, CYP81D3, CYP81D4, CYP81D6, CYP81D7, CYP81F2, CYP81F3, CYP81F4, CYP81K2, CYP82C3, CYP82C4, CYP82F1, CYP82G1, CYP83A1, CYP84A4, CYP86A7, CYP86C1, CYP87A2,
CYP89A9, CYP90D1, CYP91A2, CYP94B1, CYP94B2, CYP94B3, CYP94C1, CYP94D1, CYP94D2, CYP96A1, CYP96A10, CYP96A13, CYP96A14P, CYP96A15, CYP96A2, CYP96A3, CYP96A4, CYP96A5, CYP96A8, CYP98A3, CYSB, CYSC1, CYSD1, CYSD2, CYT1,
CYTC-1, CYTOSLEEPER, CZF1, D27, D6PK, D6PKL1, DA1, DABB1, DAD1, DAD2, DAG1, DAG2, DAR2, DAR4, DAR5, DAR7, DAW1, DAYSLEEPER, DAZ2, DBP1, DCF, DCL1, DCL2, DCL3, DCL4,
DCP1, DCP5-L, DD18, DD46, DDF1, ddf2, DEAR2, DEAR3, DEG10, DEG14, DEG2, DEG3, DEG4, DEG6, DEG9, DELTA-TIP, DEP, DER2.1, DES-1-LIKE, DES1, DEX1, DFL1, DGAT3, DGD2, DGK3,
DGK4, DGK5, DGK6, DGK7, DGL, DGL1, DGR2, DHAR1, DHAR2, DHDPS2, DHNAT2, DI21, DIC2, DIC3, DIM1B, DIN2, DIN4, DIP2, DIR6, DIS1, DIS2, DIT2.1, DJ1C, DLAH, DME,
DML1, DML2, DML3, DMP2, DMR6, DMS11, DND1, dNK, DNMT2, DOF1, DOF2, DOF2.4, DOF4.3, DOF4.5, DOF4.7, DOF6, DOG1, DOGT1, DOT1, DOT5, DOX1, DPA, DPA4, DPBF2, DPE1,
DRB2, DRB5, DRD1, DREB1A, DREB26, DREB2B, DRIP1, DRIP2, DRM1, DRM2, DRNL, DRP3A, DRT100, DRT112, DSEL, DTA2, DTX35, DUF6, DUF7, DUO3, DUR3, DUT1, DVL21, DWA2, DWF1,
DWF4, DXPS1, DYT1, E1 ALPHA, E12A11, E13L3, E2F3, EBF2, EBS, ECA3, ECHID, ECIP1, ECS1, ECT7, ECT8, EDA11, EDA12, EDA16, EDA2, EDA24, EDA3, EDA31, EDA32, EDA34, EDA36,
EDA40, EDA5, EDA6, EDD1, EDM2, EDR2, EDS16, EDS5, EER4, EFS, EGL3, EHD2, EIF2, EIF3C, EIF4G, eIF6A, eIFiso4G2, EIL2, EIL3, EIN2, EIN3, EIR1, ELF4, ELF4-L2, ELF4-L3,
ELF5, ELF5A-1, ELF5A-3, ELF8, ELI3-1, ELIP1, ELP, ELP1, ELP6, EM1, EMB1025, emb1067, EMB1075, EMB1135, emb1138, EMB1144, emb1187, emb1211, EMB1241, emb1273, emb1345, EMB140, emb1441, EMB1444, emb1507,
emb1579, emb1796, EMB1873, EMB1895, emb1967, emb1997, EMB2001, emb2076, emb2204, EMB2247, EMB2279, EMB2296, EMB2369, emb2410, EMB25, EMB2656, EMB269, EMB2729, emb2735, emb2739, EMB2753, EMB2758, EMB2766, EMB2773, EMB2794,
EMB2816, EMB3006, EMB3108, EMB3113, EMB3114, EMB3129, EMB3135, EMB3136, EMB3141, EMB3142, EMB3147, EMB976, EME1B, EMF1, EML1, EML4, EMS1, ENA, ENDO3, ENDO4, ENGase85A, ENODL1, ENODL11, ENODL12, ENODL16,
ENODL18, ENODL19, ENODL2, ENODL20, ENODL21, ENODL4, ENODL8, ENP, ENT4, ENT6, ENT7, EOL1, EP1, EPC1, EPF1, EPF2, EPR1, ER, ERA1, ERCC1, ERD10, ERD2, ERD2B, ERD3, ERD5,
ERD6, ERF-1, ERF1, ERF1-1, ERF104, ERF11, ERF14, ERF15, ERF3, ERF38, ERF4, ERF5, ERF53, ERF6, ERF71, ERF8, ERL1, ERL2, ERMO2, Erv1, ESC, ESE2, ESE3, ESK1, ESL1,
ESM1, ESP, ESP1, ESP3, ESP4, ESR1, ETC2, ETFBETA, ETR2, ETT, EX2, EXGT-A3, EXL2, EXL3, EXL4, EXL5, EXL6, EXLB1, EXO70A1, EXO70A3, EXO70C1, EXO70D1, EXO70D2, EXO70E1, EXO70F1,
EXO70H1, EXO70H3, EXO70H5, EXO70H7, EXO70H8, EXP26, EXP3, EXPA1, EXPA10, EXPA11, EXPA12, EXPA14, EXPA15, EXPA16, EXPA17, EXPA2, EXPA21, EXPA22, EXPA23, EXPA25, EXPA4, EXPA5, EXPA6, EXPA7, EXPA9,
EXPB1, EXPB3, EXPB4, EXT11, EXT13, EXT3, EXT4, F8H, FAAH, FAB1, FAB1A, FAB1B, FAB1C, FAC1, FACE2, FAD2, FAD3, FAD6, FAD7, FAF1, FAF2, FAF4, FAH1, FAH2, FAMT,
FANCM, FAO3, FAP2, FAR1, FAR4, FAR5, FAR7, FAS1, FAS2, FAS4, FaTA, FBA2, FBA4, FBA8, FBD1, FBH1, FBH2, FBH3, FBL17, FBP7, FBR12, FBS1, FBS2, FBS3, FBS4,
FCA, FD, FD1, FD3, FdC2, FDH, FDM3, FED A, FEI1, FER2, Fes1B, FEY, FEZ, FH3, FH4, Fh5, FH6, FHY1, FIB, FIB2, FIB4, FIE, FIM5, FIO1, FIP1,
FIP2, FKBP13, FKBP15-1, FKBP53, FKD1, FKF1, FLA1, FLA10, FLA12, FLA13, FLA14, FLA15, FLA16, FLA18, FLA2, FLA3, FLA5, FLA7, FLC, FLP, FLP1, FLS2, FLS3, FLS4, FLS5,
FMA, FMO, FMO GS-OX1, FMO GS-OX2, FMO GS-OX3, FMO GS-OX4, FMO GS-OX5, FMO1, FOLB2, FOLB3, FOLK, FOP1, FP3, FPF1, FQR1, FRA1, FRB1, FRD3, FRI, FRL2, FRO1, FRO2, FRO6, FRO7, FRO8,
FRS10, FRS12, FRS3, FRS8, FRS9, FRU, FRUCT5, FSD1, FSD2, FT, FTIP1, FTRA1, FTSH1, FTSH11, ftsh3, FU, FUC95A, FUM2, FUS12, FUS3, FUS6, FUS9, FUT11, FUT12, FUT3,
FUT4, FUT6, FUT9, FWA, FZF, G-TMT, G18E, G18F, G2484-1, G6PD5, G6PD6, GA1, GA20OX1, GA20OX2, GA20OX3, GA20OX4, GA2OX2, GA2OX4, GA2OX6, GA2OX7, GA2OX8, GA3OX1, GA3OX2, GA3OX3, GA3OX4,
GAD, GAD2, GAE1, GAE3, GAE5, GAE6, GAI, GALK, GALS1, GALS2, GALS3, GAMMA-TIP, GAMMA-VPE, GAMT2, GAPC1, GASA1, GASA4, GASA5, GASA6, GATA11, GATA12, GATA13, GATA14, GATA16, GATA17,
GATA20, GATA23, GATA26, GATA27, GATA29, GATA3, GATA5, GATA6, GATA9, GATB, GATL10, GATL2, GATL3, GATL5, GATL6, GATL7, GAUT1, GAUT11, GAUT12, GAUT14, GAUT15, GAUT6, GBF1, GBF6, GBSS1,
GC1, GC4, GC5, GC6, GCR1, GCS1, GDH1, GDI1, GDI2, GDPD3, GDU2, GDU3, GDU4, GDU5, GDU6, GDU7, GEA6, GEM, GER3, GEX1, GEX3, GGH2, GGP1, GGPS3, GGPS4,
GGPS6, GGR, GGT1, GGT2, GH3.17, GH3.4, GH9A1, GH9A4, GH9B1, GH9B10, GH9B12, GH9B13, GH9B14, GH9B15, GH9B17, GH9B18, GH9B5, GH9B9, GH9C1, GH9C2, GH9C3, GHS1, GID1A, GID1B, GID1C,
GIK, GILT, GIP1, GIP2, GIS, GIS2, GL2, GL22, GL3, GLC, GlcNAc1pUT1, GlcNAc1pUT2, GLDP1, GLDP2, GLIP1, GLIP2, GLIP3, GLIP5, GLK2, GLL22, GLN1.3, GLP4, GLP5, GLP6, GLP9,
GLR1.1, GLR1.4, GLR2, GLR2.1, GLR2.3, GLR2.6, GLR2.7, GLR3.4, GLR3.6, GLTP1, GLTP2, GLTP3, GLU1, GLUR2, GLX2-4, GLY3, GLYI4, GLYI7, GLYI8, GLYR1, GME, GMI1, GN, GNA1, GNC,
GolS1, GolS10, GolS2, GolS4, GolS6, GolS7, GONST2, GONST3, GONST4, GORK, GOS12, GP ALPHA 1, GPAT1, GPAT3, GPAT4, GPAT6, GPAT8, GPAT9, GPDHp, GPK1, GPRI1, GPS1, GPT1, GPT2, GPX2

Transcription factor: HB5 (AT5G65310)
